Regulator: Rad51 (RAD51 recombinase)
Species: Mus musculus
Database: RegNetwork

Targets (5):
Brca1 Brca2 Foxp3 Mnd1 Rab22a
